UBE2S (Homo sapiens): relations recorded in curated interaction databases

UBE2S interacts with AKT1 (BioGRID) [PMID 27593939]; ANAPC1 (BioGRID) [PMID 25306923]; ANAPC11 (BioGRID) [PMID 20080579, 21700221, 22529100, 23288039, 23708001, 23708605 and 24 more]; ANAPC2 (IntAct/DIP/BioGRID) [PMID 23708001, 25306918, 25306923, 32905768]; ANAPC4 (BioGRID) [PMID 25306923]; ANAPC5 (BioGRID) [PMID 25306923]; ANAPC7 (BioGRID) [PMID 25306923]; APP (BioGRID) [PMID 21832049]; ATP6V1A (BioGRID) [PMID 22939629]; ATXN3 (BioGRID) [PMID 20622874]; BIRC2 (BioGRID) [PMID 21048196, 21113135]; BRD4 (BioGRID) [PMID 32416067]; CDC16 (BioGRID) [PMID 25306923]; CDC20 (BioGRID) [PMID 19822757, 25306918, 25306923, 26811472, 35831314]; CDC23 (IntAct/DIP/BioGRID) [PMID 23708001, 25306918, 25306923]; CDC27 (BioGRID) [PMID 19822757, 25306918, 25306923, 26811472, 32076268]; CDC5L (IntAct/BioGRID) [PMID 20467437]; CDK20 (BioGRID) [PMID 33961781]; CDK9 (BioGRID) [PMID 22939629]; CDKN1B (BioGRID) [PMID 33589597]; CDKN2A (BioGRID) [PMID 35637955]; CFTR (IntAct) [PMID 29924966, 36012204]; CREBBP (BioGRID) [PMID 26344197]; CSNK1E (BioGRID) [PMID 26186194]; CTNNB1 (BioGRID) [PMID 29674637, 35637955].
UBE2S interacts with CYLD (BioGRID) [PMID 20622874]; DAXX (BioGRID) [PMID 33961781]; DLD (IntAct/BioGRID) [PMID 29128334]; DPM3 (BioGRID) [PMID 27593939]; EGFR (BioGRID) [PMID 24797263]; ELMO3 (IntAct/BioGRID) [PMID 26496610]; EP300 (BioGRID) [PMID 33742100]; FBXO5 (IntAct/DIP/BioGRID) [PMID 23708001]; FZR1 (IntAct/DIP/BioGRID) [PMID 19822757, 23708001, 25306918, 25306923, 32905768]; GNB2 (IntAct) [PMID 32814053]; HECTD3 (BioGRID) [PMID 33607208]; HERC1 (BioGRID) [PMID 26949039]; HERC5 (BioGRID) [PMID 35671810]; HNRNPDL (BioGRID) [PMID 22939629]; HNRNPR (BioGRID) [PMID 27593939]; HSPA1L (BioGRID) [PMID 27593939]; HSPA5 (BioGRID) [PMID 27593939]; HSPA8 (BioGRID) [PMID 27593939]; IFTAP (IntAct/BioGRID) [PMID 26186194, 28514442, 33961781]; IGF2BP1 (BioGRID) [PMID 27593939]; ING3 (BioGRID) [PMID 33961781]; JTB (IntAct) [PMID 19549727]; KANSL3 (BioGRID) [PMID 31881804]; KARS1 (BioGRID) [PMID 22939629]; LINC00839 (BioGRID) [PMID 30631154].
UBE2S interacts with LRRC3B (BioGRID) [PMID 33961781]; LRRC4C (IntAct/BioGRID) [PMID 28514442, 33961781]; LRRK2 (IntAct) [PMID 31046837]; MDM2 (BioGRID) [PMID 30017913]; MEPCE (BioGRID) [PMID 17643375]; MEX3C (BioGRID) [PMID 30631154]; MILR1 (BioGRID) [PMID 33961781]; NARS1 (BioGRID) [PMID 26344197]; NCL (BioGRID) [PMID 27593939]; NFATC2 (BioGRID) [PMID 27637333]; NFKBIA (BioGRID) [PMID 34582005]; NR2C2 (BioGRID) [PMID 30463901]; OPTN (BioGRID) [PMID 33545068]; OTUB1 (BioGRID) [PMID 20622874]; OTUD7B (BioGRID) [PMID 20622874]; PARP1 (BioGRID) [PMID 35013556]; PDCD4 (BioGRID) [PMID 25928036]; PHKA2 (BioGRID) [PMID 33961781]; PIN4 (BioGRID) [PMID 22939629]; PLEKHA4 (BioGRID) [PMID 31091453]; PMF1 (BioGRID) [PMID 27593939]; PPP2R5A (BioGRID) [PMID 26811472]; PRKN (BioGRID) [PMID 24647965, 35256949]; PTEN (BioGRID) [PMID 30631154, 34785642]; RBCK1 (IntAct/BioGRID) [PMID 19549727].
UBE2S interacts with RNF40 (IntAct/BioGRID) [PMID 26496610]; RNF7 (BioGRID) [PMID 27591266, 27910872, 32905768]; RNF8 (BioGRID) [PMID 28525740]; RUSC1 (IntAct/BioGRID) [PMID 26496610]; SERBP1 (BioGRID) [PMID 33961781]; SRP68 (BioGRID) [PMID 27593939]; STAMBP (BioGRID) [PMID 20622874]; SVOPL (BioGRID) [PMID 27593939]; SYNCRIP (BioGRID) [PMID 26344197]; SYNGR1 (BioGRID) [PMID 33961781]; TANGO6 (BioGRID) [PMID 22939629]; TBK1 (BioGRID) [PMID 32814047]; TNPO3 (IntAct) [PMID 19549727]; TPRKB (BioGRID) [PMID 22939629]; TPX2 (BioGRID) [PMID 22939629]; TRIM25 (BioGRID) [PMID 22939629, 29117863]; TRIM28 (BioGRID) [PMID 33589597]; TRIM67 (BioGRID) [PMID 36215168]; TTC4 (BioGRID) [PMID 22939629]; UBA1 (IntAct/BioGRID) [PMID 17597759, 22069333, 25260751, 25527291, 27425610, 30097011 and 3 more]; UBA6 (BioGRID) [PMID 17597759]; UBB (BioGRID) [PMID 26828794]; UBC (BioGRID) [PMID 20622874, 21376237, 25306918, 27182664, 28943312, 30017913 and 5 more]; UBE2C (BioGRID) [PMID 27910872]; UBE2D3 (BioGRID) [PMID 27910872].
UBE2S interacts with UBE2N (IntAct) [PMID 25260751]; UBE2V1 (IntAct) [PMID 25260751]; UBFD1 (BioGRID) [PMID 22939629]; UCHL3 (BioGRID) [PMID 20622874]; USP10 (BioGRID) [PMID 22939629]; USP15 (BioGRID) [PMID 20622874, 32814047]; USP2 (BioGRID) [PMID 20622874]; USP21 (BioGRID) [PMID 20622874]; USP5 (BioGRID) [PMID 20622874]; USP6NL (IntAct/BioGRID) [PMID 26496610]; USP7 (BioGRID) [PMID 20622874]; VCP (BioGRID) [PMID 23383273]; VHL (IntAct/BioGRID) [PMID 27685940, 30903204, 32328410, 32814053]; XRCC5 (BioGRID) [PMID 27593939]; XRCC6 (BioGRID) [PMID 27593939]; YAF2 (IntAct/BioGRID) [PMID 28514442, 33961781]; ZC3H14 (BioGRID) [PMID 22939629]; ZC3H18 (BioGRID) [PMID 22939629]; ZNF598 (BioGRID) [PMID 22939629]; ZRANB1 (BioGRID) [PMID 20622874, 35944360].